Salivirus NG-J1: curated Gene Ontology annotations
Source: UniProt-GOA
Evidence codes: ISS sequence or structural similarity

ATP hydrolysis activity (molecular function, GO:0016887)
- C5MSH2 (Genome polyprotein): enables, ISS

host cell Golgi membrane (cellular component, GO:0044178)
- C5MSH2: located in, ISS

host cell cytoplasm (cellular component, GO:0030430)
- C5MSH2: located in, ISS

host cell cytoplasmic vesicle membrane (cellular component, GO:0044162)
- C5MSH2: located in, ISS
